# Perospirone hydrochloride

Organism: Homo sapiens
Source: DSigDB
Evidence: PubChem bioassay activity

Targets (7):
- AHR (aryl hydrocarbon receptor)
- CYP19A1 (cytochrome P450 family 19 subfamily A member 1): Potency 29.8493 uM
- DRD3 (dopamine receptor D3)
- IDH1 (isocitrate dehydrogenase (NADP(+)) 1): Potency 23.1093 uM
- IL1B (interleukin 1 beta)
- NFE2L2 (NFE2 like bZIP transcription factor 2): Ratio Potency (uM) 16.7842 uM; Potency 23.7083 uM
- TDP1 (tyrosyl-DNA phosphodiesterase 1): Potency 12.9953 uM; Potency 21.136 uM; Potency 23.715 uM
